Organism: Saccharomyces cerevisiae S288C
Source: Saccharomyces Genome Database phenotype annotations

Genes whose perturbation gives this phenotype (2):
- GCN5 (histone acetyltransferase GCN5): null, classical genetics, high-gravity fermentation PMID:20012864
- SWD3 (Swd3p): null, classical genetics, high-gravity fermentation PMID:20012864

Phenotype: utilization of carbon source: increased (maltose)
Parent terms: is a utilization of carbon source: increased
